DEVELOPMENTAL DISORDER
Homo sapiens, Enrichr library ClinVar 2025

Set type: genes associated with a disease
Resource: https://www.ncbi.nlm.nih.gov/clinvar/

Genes (30):
- ANKRD11 (ankyrin repeat domain 11)
- ARHGEF9 (Cdc42 guanine nucleotide exchange factor 9)
- ARID1B (AT-rich interaction domain 1B)
- ASXL2 (ASXL transcriptional regulator 2)
- CASK (calcium/calmodulin dependent serine protein kinase)
- CHD7 (chromodomain helicase DNA binding protein 7)
- CSNK2A2 (casein kinase 2 alpha 2)
- CTNNB1 (catenin beta 1)
- FOXP1 (forkhead box P1)
- GRIN2B (glutamate ionotropic receptor NMDA type subunit 2B)
- KDM3B (lysine demethylase 3B)
- KDM5C (lysine demethylase 5C)
- KIF5C (kinesin family member 5C)
- MAGEL2 (MAGE family member L2)
- MAPRE2 (microtubule associated protein RP/EB family member 2)
- MECP2 (methyl-CpG binding protein 2)
- NARS1 (asparaginyl-tRNA synthetase 1)
- NEFL (neurofilament light chain)
- NTRK2 (neurotrophic receptor tyrosine kinase 2)
- RNASE12 (ribonuclease A family member 12 (inactive))
- SCN2A (sodium voltage-gated channel alpha subunit 2)
- SETBP1 (SET binding protein 1)
- SETD1A (SET domain containing 1A, histone lysine methyltransferase)
- SETD5 (SET domain containing 5)
- SLC2A1 (solute carrier family 2 member 1)
- SOX2 (SRY-box transcription factor 2)
- STXBP1 (syntaxin binding protein 1)
- SYNGAP1 (synaptic Ras GTPase activating protein 1)
- TGFB3 (transforming growth factor beta 3)
- USP9X (ubiquitin specific peptidase 9 X-linked)
